Organism: Homo sapiens
Source: miEAA, miRTarBase mature

microRNAs (9):
- hsa-miR-125a-5p
- hsa-miR-125b-5p
- hsa-miR-151a-3p
- hsa-miR-197-3p
- hsa-miR-21-5p
- hsa-miR-222-3p
- hsa-miR-335-5p
- hsa-miR-432-5p
- hsa-miR-877-5p

microRNA set: MEGF9
